# Dilated Heart Left Ventricle (MP:0002753)

Organism: Mus musculus
Source: Enrichr library KOMP2 Mouse Phenotypes 2022
Set type: genes associated with a phenotype
Resource: https://www.mousephenotype.org/

Genes (23):
Pex1, Ppp1r14d, Efcab14, Ufm1, Hells, Dusp7, Dsg2, Ap1ar, Mapkap1, Abhd3, Cluh, Eddm3b, Alpk3, Ncam2, Atg4d, Ints6l, Col1a2, Acot12, Snx25, Pcdhgc3, Zdhhc2, Grem2, Gsdmd
